Organism: Homo sapiens
Source: Enrichr library Rummagene signatures
Set type: gene sets mined from supplementary tables of open-access papers
Resource: https://rummagene.com/

Labelled up (14):
LIF, SAA2, OSM, SYN1, NLRP3, INHBA, EDN1, NOD2, NGF, SRGN, TBX3, IL11, SOCS1, SAA1

Gene list: PMC3196688-1755-8794-4-71-S3.DOC-0-secreion AT Up
Study: PMC3196688
